Organism: Homo sapiens
Source: miEAA, NPInter mature

microRNAs (5):
- hsa-miR-3189-3p
- hsa-miR-635
- hsa-miR-3174
- hsa-miR-323b-3p
- hsa-miR-10b-3p

microRNA set: CCL2
